Gene set: TG(24:1(15Z)/22:0/24:1(15Z))
Species: Homo sapiens
Database: Harmonizome dataset HMDB Metabolites of Enzymes
Link: http://www.hmdb.ca/metabolites/HMDB51997
Set type: metabolite
Association: protein-metabolite associations by manual literature curation
Measurement: association by literature curation

Genes (34):
- APOA1 (apolipoprotein A1)
- APOA4 (apolipoprotein A4)
- APOA5 (apolipoprotein A5)
- APOB (apolipoprotein B)
- APOC3 (apolipoprotein C3)
- APOE (apolipoprotein E)
- CD36 (CD36 molecule (CD36 blood group))
- CEL (carboxyl ester lipase)
- CES1 (carboxylesterase 1)
- CETP (cholesteryl ester transfer protein)
- CPT1A (carnitine palmitoyltransferase 1A)
- CPT1B (carnitine palmitoyltransferase 1B)
- CPT2 (carnitine palmitoyltransferase 2)
- DGAT1 (diacylglycerol O-acyltransferase 1)
- DGAT2 (diacylglycerol O-acyltransferase 2)
- LIPA (lipase A, lysosomal acid type)
- LIPC (lipase C, hepatic type)
- LIPE (lipase E, hormone sensitive type)
- LIPF (lipase F, gastric type)
- LIPG (lipase G, endothelial type)
- LPL (lipoprotein lipase)
- MGLL (monoglyceride lipase)
- MOGAT1 (monoacylglycerol O-acyltransferase 1)
- MOGAT2 (monoacylglycerol O-acyltransferase 2)
- MOGAT3 (monoacylglycerol O-acyltransferase 3)
- MTTP (microsomal triglyceride transfer protein)
- P4HB (prolyl 4-hydroxylase subunit beta)
- PLB1 (phospholipase B1)
- PNLIP (pancreatic lipase)
- PNLIPRP1 (pancreatic lipase related protein 1)
- PNLIPRP2 (pancreatic lipase related protein 2 (gene/pseudogene))
- PNPLA3 (patatin like domain 3, 1-acylglycerol-3-phosphate O-acyltransferase)
- PNPLA4 (patatin like domain 4, phospholipase and triacylglycerol lipase)
- SLC27A1 (solute carrier family 27 member 1)
